# SIX5 (SIX homeobox 5)

Organism: Homo sapiens
Source: ChEA3 tissue library, heart
Content: genes co-expressed with the factor in samples of this tissue

Co-expressed genes (300):
LZTS2, CACFD1, DIPK1B, NUBP2, ZNF444, MTA1, PICK1, PAGR1, MAZ, H1-10, EXOSC4, E4F1, ARMC5, WNT11, CFAP410, CFAP20, VPS37B, ZNF219, VPS51, SLC25A39, EMC9, SGSM2, CCDC85C, HGS, SLC9A3,
ZNF316, NR2F6, CHMP6, CCDC28B, RPS15, BRAT1, NUMA1, PCBP1, ZNF205, AJM1, ZNHIT2, ZBTB45, TEPSIN, GRHPR, RNF166, REPIN1, ABHD17A, ZFTA, MAPKBP1, AKT1, BACC1, RAB40C, CHCHD5, PIGQ, OTUB1,
PCBP4, TP53I13, CEP131, ACBD6, EEF1D, GPR162, ZNF598, ORAI3, AKAP8L, BAHCC1, RNF126, RPL13, PPP1R35, HAND2, POMT1, GPAA1, BCL7C, SMO, MPDU1, MYG1, FBXL19, GRAMD1A, SCRIB, RTKN, DOC2GP,
SLC4A2, PPP1R16A, ZNF629, MIB2, RUSF1, MYL9, TRMU, CRACR2B, CTNNBIP1, ADCK5, TMEM42, NOP53, FAAP100, GUSB, ING5, CROCC, SSPOP, SELENON, BAHD1, GFER, PEMT, PRR12, IRF2BPL, PHB1, IRF2BP1,
TPRN, NUDT14, TAF6L, PTOV1, RCC1L, SH2B1, HDAC3, CTDNEP1, SSBP4, ADRM1, STUB1, CNPY3, STRN4, FOXK2, ERBB2, FNDC10, SPPL2B, PLEKHM2, CRAMP1, AC010980.2, FBH1, ST3GAL2, MRPS2, PPIE, PUDP,
HSF1, ABHD8, LRRC14, PTDSS2, SCAND1, PRKAR1B, MRPS6, CDC34, RUSC1, MVB12A, ILK, MAP2K2, KLHDC3, CARHSP1, MMP15, RBM42, FAM53C, ZSWIM8, PRMT5, ATXN7L3, HOXB2, IMP3, NAPRT, OXLD1, PLEKHO1,
EHMT2, ZSWIM9, QTRT1, SMIM10L2B, GPSM1, OGFOD2, DUS1L, ARRDC1, TMEM141, CYSRT1, C1orf159, NRSN2, KLHL22, ZNF775, SORBS3, GPS1, MYADML2, AGAP3, LRRC24, DAGLA, DHRS4, EXOC3, BBLN, CTBP1, ZNF174,
CPSF1, ZNF512B, ATXN7L3B, RHOBTB2, PCED1A, ZNF574, GOLGA2P10, TMEM129, CACNA1H, MLST8, LRRC75B, SLC25A29, WDR6, RNF26, P4HTM, TELO2, PYGO2, INTS1, TNK2, KLHDC8B, UBOX5, RIPOR1, PLD3, DLG4, MED11,
FKBP8, SREBF2, JMJD8, THAP11, MPI, HDAC5, NT5C, NAA60, MAPK8IP1, CCDC8, BET1L, WDR81, PACS2, EIF6, MBD3, NOSIP, HAUS4, APBB1, RRP7BP, PSMB3, PGAP3, DEAF1, YPEL3, PRXL2B, RHOT2,
FBXL22, METTL17, TRMT1, MRPL28, TOMM40, CRTC1, FXYD6, BCRP3, RPL18, MRPS26, CHKA, NKX2-5, RRP7A, SCAF1, FTCD, ACAA1, MUS81, SLX1A, DHX30, SORD, ST6GALNAC6, EOLA2, TPCN2, RABL6, MED15,
PUF60, FBXO46, RASA4CP, YY1, ZC3H3, UFC1, ZFTRAF1, SPATA20, PHKG2, ZNF133, TMEM94, MCM3AP, NME2, PPP1R37, ARL2BP, FGF11, COQ8B, RITA1, CUL9, SYNGR2, SEMA4G, ZCCHC24, PRRT3, CROCCP2, IRX4,
CLCN7, CCDC157, ZNF71, NEIL1, ARL6IP4, COX8A, FAM3A, COL18A1, ABCD1, PNMA8B, AGPAT1, CIC, CDK2, AP1B1, DIS3L2, NISCH, AARSD1, FN3KRP, DGAT1, NEURL2, TMEM256, ADAT3, MOV10, IER5L, PGAP6
